Transcription factor: THAP9 (THAP domain containing 9)
Species: Homo sapiens
Database: ChEA3 tissue library, circulatory
Content: genes co-expressed with the factor in samples of this tissue

Co-expressed genes (300):
ZNF214, PKD1L3, RP11-278C7.1, RP11-744K17.8, RP11-560B16.5, RPL23AP85, KRT18P37, RP3-455H14.1, NLRP13, AC009263.2, LILRP1, GLULP6, COX6A1P3, GPX6, USP8P1, KRT18P7, RP11-321L2.3, DUTP1, MED28P8, IGHV3-16, SEPTIN14P1, DSG4, RBISP1, OR4F5, FDPSP3,
OR4F17, AF196972.4, RPL23AP29, SPAG11A, TBC1D26, RP11-429P7.1, OR4F4, SDAD1P3, DNAJA1P1, THAP12P5, ACSBG2, RP11-170L3.7, AP000275.64, ARL2BPP6, SEPTIN14P24, AC011998.2, CTC-523E23.10, AP000593.5, RP11-486M3.2, OR5AZ1P, RP11-359P18.1, OR11K2P, ABCD1P2, XXBAC-BPGBPG24O18.1, DCAF13P1,
RP11-812E19.5, CTB-1144G6.5, MAGOH3P, RP11-552J9.9, C4orf50, HMGN2P19, MDGA2, NPM1P28, RPS7P13, MTND2P31, HMGB1P26, AKAP17BP, RP11-144O23.8, RNASEH1P2, NDUFAF4P2, SUMO2P20, RP11-90E9.1, HMGB1P48, SLC25A5P4, RP11-400K9.2, HMGB1P42, OXT, ERHP1, RP11-809H16.3, CYP51A1P1,
RP11-142C4.4, PAICSP3, SDAD1P2, AC073465.1, CELA3A, AC092573.2, HNRNPDLP2, RP11-42O15.2, RP11-1084J3.1, TPTE, RP11-84C10.1, ATP6V0E1P2, TMPRSS15, RP11-77G22.2, RP11-760D2.13, CTD-2666L21.1, HNRNPA1P73, UBE2NP1, RPF2P1, SORCS3, GRM5, NANOGNB, CTD-3145H4.1, SEPTIN7P4, AD000091.3,
RP11-665C16.1, TUBAP4, RP11-156F23.2, ZP2, HAUS1P2, RP11-213G2.5, C14orf39, RPL13AP17, OSTCP6, EIF4EP5, RP11-449L13.2, SEPTIN7P5, RP11-477G18.2, RP5-837M10.1, RP11-573G6.2, RPL21P71, C12orf56, SLC6A2, ATP5MGP3, MED15P7, RPS3AP32, PSMD12P1, SPCS2P3, ATP8A2P3, RP11-697N18.2,
RP11-500M8.6, RPS3AP14, CLCN3P1, GNG5B, AP1B1P1, UBA52P3, RPLP0P7, POU5F1P5, HMGN2P6, RP11-56B16.2, RPL7P56, RBMS2P1, RP11-83M16.3, RPL5P33, RP11-417L14.1, RP11-1021N1.1, OSTCP2, AC108039.1, RP11-651P23.2, RAB41, RPL36P16, RP11-382N13.3, RP11-522B15.6, RP11-379B18.1, ST13P21,
RP11-448N11.2, VPS26AP1, RP11-384C12.1, GLRX3P2, TPTE2, RP11-136I13.1, RP11-1166P10.6, RP11-333A23.1, PSMD8P1, CD46P1, CNOT7P1, RP1-309K20.6, RPL7P24, CH17-39B16.1, NPM1P45, ST13P12, CTC-512J14.5, DENND10P1, RP11-254G11.1, RPS7P5, RP13-926M18.1, RP11-477G18.1, CTD-3131K8.1, RPL18AP7, RP11-1018J11.1,
BCAP31P1, GAPDHP76, SYF2P2, SLC6A12, ATP5MC2P1, DCAF13P3, ERICH6, GLRA2, TRIM60P14, RPL26P30, H2AZP3, GLRXP3, ST13P10, RP11-456J20.1, RPL3P12, EEF1GP4, CLDN22, CLIC1P1, HNRNPA1P58, RP4-764D2.1, RP11-669B18.1, VDAC1P11, SLC25A5P5, ANKFN1, AC105402.2,
SUCLA2P1, GAPDHP31, RP5-878I13.1, PPIAP19, RP11-407P15.1, KLF17, RP11-51L5.3, YWHAZP5, SLC25A5P8, RP11-195B21.3, PHKA1P1, CTD-2410N18.1, WSCD2, PSMC1P11, ST13P11, ALDOAP1, RP11-1072C15.1, PRMT8, RP11-201K10.3, TPT1P14, SUMO1P4, RP3-406A7.3, HNRNPKP2, SNX6P1, LYPLA1P3,
AP000866.1, AP000654.5, RPS3P7, ACTG1P20, RP11-114F3.2, GYG1P3, RP11-1036F1.1, CTD-2161E19.1, RP11-123M21.2, GYG1P1, TUBBP6, TSPAN1, RP11-1012A1.4, RPL21P111, RPL21P110, SNRPCP3, HSPA8P7, RPS26P6, LIPT1, NECTIN4, HDAC1P2, RRM2P3, RPS7P15, CTC-454I21.3, YWHAZP4,
GAPDHP24, RP11-198M15.1, PSAT1P1, DADB-127H9.10, TUBBP2, RP11-447H19.1, FABP5P2, SEPTIN7P1, CFL1P6, RPL7P22, MYL6P3, MMP13, CACNG2, RP11-759L5.2, GRAMD4P7, KIF4B, PRSS55, SYT10, RP11-766H1.1, ATP5MC2P4, RPL13AP23, AC010547.9, PON1, RPS23P1, ST13P5,
RP11-318A15.7, RP3-522P13.1, RP11-29O13.1, RP11-382J24.2, THEM5, SINHCAFP1, RP11-481K9.4, XAGE5, RP11-134K13.2, STMN1P1, NPM1P34, RP11-173E2.1, TWF1P1, RPL5P12, AC002056.3, EEF1E1P1, RP11-356M20.2, POLR3F, RPL26P37, HNRNPA1P32, TUBBP5, HSP90AB6P, ZNF876P, RPS27AP1, MYOZ3
